Highly expressed in Beta cell
Homo sapiens, miEAA, Cellular miRNAome Highly expressed mature

microRNAs (10):
hsa-let-7a-5p, hsa-let-7f-5p, hsa-miR-127-3p, hsa-miR-148a-3p, hsa-miR-182-5p, hsa-miR-192-5p, hsa-miR-26a-5p, hsa-miR-27a-3p, hsa-miR-375-3p, hsa-miR-7-5p
